# myoblast differentiation

Organism: Homo sapiens
Source: miEAA, miRPathDB GO Biological process mature

microRNAs (11):
hsa-miR-331-3p, hsa-miR-4693-5p, hsa-miR-590-5p, hsa-miR-128-3p, hsa-miR-21-5p, hsa-miR-130a-3p, hsa-miR-29a-3p, hsa-miR-219a-5p, hsa-miR-29b-3p, hsa-miR-145-5p, hsa-miR-130b-3p
